Gene set: hyperextensible skin
Species: Homo sapiens
Database: Harmonizome dataset HPO Gene-Disease Associations
Description: A condition in which the skin can be stretched beyond normal, and then returns to its initial position. (Human Phenotype Ontology, HP_0000974)
Link: http://compbio.charite.de/hpoweb/showterm?id=HP:0000974
Set type: phenotype
Association: gene-phenotype associations by mapping disease genes to disease phenotypes
Measurement: association by data aggregation

Genes (39):
- ABCC6 (ATP binding cassette subfamily C member 6)
- ADAMTS2 (ADAM metallopeptidase with thrombospondin type 1 motif 2)
- AKT3 (AKT serine/threonine kinase 3)
- ALDH18A1 (aldehyde dehydrogenase 18 family member A1)
- ANTXR1 (ANTXR cell adhesion molecule 1)
- ATP7A (ATPase copper transporting alpha)
- B3GALT6 (beta-1,3-galactosyltransferase 6)
- B3GAT3 (beta-1,3-glucuronyltransferase 3)
- BRAF (B-Raf proto-oncogene, serine/threonine kinase)
- CHST14 (carbohydrate sulfotransferase 14)
- COL1A1 (collagen type I alpha 1 chain)
- COL1A2 (collagen type I alpha 2 chain)
- COL3A1 (collagen type III alpha 1 chain)
- COL5A1 (collagen type V alpha 1 chain)
- COL5A2 (collagen type V alpha 2 chain)
- FBN1 (fibrillin 1)
- FGD1 (FYVE, RhoGEF and PH domain containing 1)
- FGF10 (fibroblast growth factor 10)
- FGFR2 (fibroblast growth factor receptor 2)
- FGFR3 (fibroblast growth factor receptor 3)
- FKBP14 (FKBP prolyl isomerase 14)
- GORAB (golgin, RAB6 interacting)
- KRAS (KRas proto-oncogene, GTPase)
- MAP2K1 (mitogen-activated protein kinase kinase 1)
- MAP2K2 (mitogen-activated protein kinase kinase 2)
- NFIX (nuclear factor I X)
- PAX2 (paired box 2)
- PLOD1 (procollagen-lysine,2-oxoglutarate 5-dioxygenase 1)
- PTPN11 (protein tyrosine phosphatase non-receptor type 11)
- PYCR1 (pyrroline-5-carboxylate reductase 1)
- RAF1 (Raf-1 proto-oncogene, serine/threonine kinase)
- RIN2 (Ras and Rab interactor 2)
- RIT1 (Ras like without CAAX 1)
- SKI (SKI proto-oncogene)
- SLC26A2 (solute carrier family 26 member 2)
- SLC2A10 (solute carrier family 2 member 10)
- SLC39A13 (solute carrier family 39 member 13)
- SLC7A7 (solute carrier family 7 member 7)
- TNXB (tenascin XB)
